Gene set: PMC4445043-srep10645-s1.pdf-2-STAT3 STAT3
Species: Homo sapiens
Database: Enrichr library Rummagene transcription factors
Study: PMC4445043
Set type: gene sets mined from supplementary tables of open-access papers
Resource: https://rummagene.com/

Genes (24):
- NONO (non-POU domain containing octamer binding)
- DDX20 (DEAD-box helicase 20)
- CALCA (calcitonin related polypeptide alpha)
- TRNAU1AP (tRNA selenocysteine 1 associated protein 1)
- NCBP2L (nuclear cap binding protein subunit 2 like)
- DKC1 (dyskerin pseudouridine synthase 1)
- RBMX (RNA binding motif protein X-linked)
- KPNB1 (karyopherin subunit beta 1)
- SNRPC (small nuclear ribonucleoprotein polypeptide C)
- UXT (ubiquitously expressed prefoldin like chaperone)
- ATP6AP2 (ATPase H+ transporting accessory protein 2)
- BRD2 (bromodomain containing 2)
- FTSJ1 (FtsJ RNA 2'-O-methyltransferase 1)
- TGS1 (trimethylguanosine synthase 1)
- TERT (telomerase reverse transcriptase)
- GHR (growth hormone receptor)
- CHAF1A (chromatin assembly factor 1 subunit A)
- PPP6C (protein phosphatase 6 catalytic subunit)
- COIL (coilin)
- HNRNPA2B1 (heterogeneous nuclear ribonucleoprotein A2/B1)
- PTPN11 (protein tyrosine phosphatase non-receptor type 11)
- VBP1 (VHL binding protein 1)
- RBMX2 (RNA binding motif protein X-linked 2)
- NCBP2 (nuclear cap binding protein subunit 2)
